Gastro-enteropancreatic neuroendocrine tumor
Homo sapiens, Comparative Toxicogenomics Database

Identifier: MESH:C535650

Marker or mechanism genes (15):
- CD53 (CD53 molecule): PMID 29915428
- CD86 (CD86 molecule): PMID 29915428
- CIITA (class II major histocompatibility complex transactivator): PMID 29915428
- EOMES (eomesodermin): PMID 29915428
- GATA3 (GATA binding protein 3): PMID 29915428
- GFI1 (growth factor independent 1 transcriptional repressor): PMID 29915428
- IKZF1 (IKAROS family zinc finger 1): PMID 29915428
- IKZF3 (IKAROS family zinc finger 3): PMID 29915428
- IL10 (interleukin 10): PMID 29915428
- IL2RB (interleukin 2 receptor subunit beta): PMID 29915428
- NOTCH2 (notch receptor 2): PMID 29915428
- POU2F2 (POU class 2 homeobox 2): PMID 29915428
- PTPRC (protein tyrosine phosphatase receptor type C): PMID 29915428
- RUNX3 (RUNX family transcription factor 3): PMID 29915428
- SERPINA1 (serpin family A member 1): PMID 29915428
